Organism: Homo sapiens
Source: Gene Ontology annotations
Aspect: biological process
Evidence codes: IDA direct assay; IEA electronic annotation; IMP mutant phenotype

Genes annotated directly (3):
- JAM2 (junctional adhesion molecule 2): involved in, IDA (occurs in T cell) PMID:11823489
- RAC2 (Rac family small GTPase 2): involved in, IMP PMID:21167572
- STK10 (serine/threonine kinase 10): involved in, IEA

Further genes annotated to more specific terms (2):
- ZAP70 (zeta chain of T cell receptor associated protein kinase 70)
- MSN (moesin)

GO term: lymphocyte aggregation
The adhesion of one lymphocyte to one or more other lymphocytes via adhesion molecules.
Identifier: GO:0071593
Parent terms: is a leukocyte aggregation
Child terms with annotated genes: T cell aggregation (2)
